GO term: membrane organization
Species: Gallus gallus
Database: Gene Ontology annotations
Description: A process which results in the assembly, arrangement of constituent parts, or disassembly of a membrane. A membrane is a double layer of lipid molecules that encloses all cells, and, in eukaryotes, many organelles; may be a single or double lipid bilayer; also includes associated proteins.
Identifier: GO:0061024
Synonyms: cellular membrane organisation; cellular membrane organization; membrane organisation
Parent terms: is a cellular component organization
Child terms with annotated genes: postsynaptic membrane organization (8); phospholipid transfer to membrane (3); vesicle budding from membrane (42); nuclear envelope organization (27); mitochondrial membrane organization (35); plasma membrane organization (80); membrane invagination (30); membrane disassembly (1); membrane raft organization (12); protein transport within lipid bilayer (3); T-tubule organization (3); neuronal ion channel clustering (6); synaptic vesicle membrane organization (8); protein insertion into membrane (26); membrane fusion (80); midbody abscission (15); membrane assembly (29); nuclear membrane organization (22); membrane fission (9); endoplasmic reticulum membrane organization (9); regulation of membrane lipid distribution (60); presynaptic membrane organization (2); lysosomal membrane organization (5); membrane tubulation (7); membrane bending (2); trans-Golgi network membrane organization (1); intermembrane lipid transfer (41)
Aspect: biological process
Further genes annotated only to more specific terms: 384
Evidence codes: IBA biological aspect of ancestor; IEA electronic annotation; ISS sequence or structural similarity

Genes annotated directly (3):
- CHP1 (calcineurin like EF-hand protein 1): involved in, ISS
- FCHSD1 (FCH and double SH3 domains 1): involved in, IBA; IEA
- FCHSD2 (FCH and double SH3 domains 2): involved in, IBA; IEA

Genes annotated directly: involved in, IEA (6):
AGRN, BAIAP2L2, CCDC88A, CIBAR1, FABP9, HIP1R

Genes annotated directly: involved in, IBA (9):
MBP, MTSS1L, SAR1A, SH3GL1, SH3GL3, SH3GLB1, SH3GLB2, TOR1AIP1, TOR1AIP2
